Organism: Mus musculus
Source: singleCellBase
Tissue: Digit tip

Markers, PMID 32097654 (3):
Ibsp, Bglap, Spp1

Cell type: Bone, Digit tip
Papers: Cellular Heterogeneity and Lineage Restriction during Mouse Digit Tip Regeneration at Single-Cell Resolution
